Organism: Drosophila melanogaster
Source: Gene Ontology annotations
Aspect: biological process
Evidence codes: IDA direct assay; IGI genetic interaction; IMP mutant phenotype

Genes annotated directly (11):
- Ibf1 (Insulator binding factor 1): involved in, IGI with w PMID:24502977
- Elba3 (Early boundary activity 3): involved in, IDA PMID:23240086; IMP PMID:23240086
- Elba1 (Early boundary activity 1): involved in, IDA PMID:23240086; IMP PMID:23240086
- Su(var)3-3 (Suppressor of variegation 3-3): involved in, IGI with htt PMID:25168387
- htt (huntingtin): involved in, IMP PMID:25168387
- JIL-1 (JIL-1 kinase): involved in, IMP PMID:16339185
- e(y)2 (enhancer of yellow 2): involved in, IMP PMID:17643381
- Cp190 (Centrosomal protein 190kD): involved in, IGI with w PMID:24502977
- Elba2 (Early boundary activity 2): involved in, IDA PMID:23240086; IMP PMID:23240086
- Ibf2 (Insulator binding factor 2): involved in, IGI with w PMID:24502977
- su(Hw) (suppressor of Hairy wing): involved in, IMP PMID:17643381

Complexes and other annotated entities (1):
- ELBA boundary factor complex: involved in, IDA PMID:23240086

GO term: heterochromatin boundary formation
A process that forms a boundary that limits the spreading of heterochromatin along a chromosome.
Identifier: GO:0033696
Synonyms: regulation of extent of heterochromatin formation
Parent terms: is a heterochromatin organization; part of heterochromatin formation
